Gene set: hsa-miR-676
Species: Homo sapiens
Database: Harmonizome dataset TargetScan Predicted Conserved microRNA Targets
Description: microRNA 676. microRNAs (miRNAs) are short (20-24 nt) non-coding RNAs that are involved in post-transcriptional regulation of gene expression in multicellular organisms by affecting both the stability and translation of mRNAs. miRNAs are transcribed by RNA polymerase II as part of capped and polyadenylated primary transcripts (pri-miRNAs) that can be either protein-coding or non-coding. The primary transcript is cleaved by the Drosha ribonuclease III enzyme to produce an approximately 70-nt stem-loop precursor miRNA (pre-miRNA), which is further cleaved by the cytoplasmic Dicer ribonuclease to generate the mature miRNA and antisense miRNA star (miRNA*) products. The mature miRNA is incorporated into a RNA-induced silencing complex (RISC), which recognizes target mRNAs through imperfect base pairing with the miRNA and most commonly results in translational inhibition or destabilization of the target mRNA. The RefSeq represents the predicted microRNA stem-loop. [provided by RefSeq, Sep 2009] (NCBI Entrez Gene Database, 100500887)
Link: http://www.targetscan.org/cgi-bin/targetscan/vert_70/targetscan.cgi?mirg=hsa-miR-676
Set type: microRNA
Association: target gene-microRNA associations predicted using conserved miRNA seed sequences
Measurement: association by computational motif search

Genes (161):
SRSF10, RSBN1, CRIM1, ZFAND3, SYT9, ARHGAP20, GCSAML, ATL2, SCN8A, KIF3C, EHMT1, B3GALT2, PDE7A, PLEKHG1, SLC16A6, RNF111, TMED7, KCNE1, CAP1, RPL15, CLIC1, NDFIP2, FGF12, IFT57, HES5,
ZC3H10, UHMK1, BPTF, SFMBT2, TAB2, FURIN, RORB, AMOT, ZNF197, PTEN, SMURF2, SIX3, ZBTB14, PSMA4, CHMP5, SUV39H1, IL6, NR5A1, SIX5, TMEM65, ZFP91, OPHN1, CACNA1A, SMIM21, CSRNP3,
IL10, FJX1, LARP1, JOSD1, CELF2, FRMPD4, RAB11A, CAMK2B, RAB1B, CHRNB2, NDEL1, SSBP3, IL6ST, IRX1, FUNDC2, STAG2, DNAJB12, GABRB2, TM9SF3, JMJD1C, LRRC2, GLS, LIMS1, SLC7A1, PRRC2C,
PSEN1, VEZF1, TMEM248, KCNA1, RPL23A, GAB2, UBE2Q1, GBA2, EP300, YPEL2, SOX5, PKDCC, VCP, SBNO1, IPO9, SYT1, CTBP1, PRTG, OLA1, BSDC1, CD300LG, ZSWIM1, PGM3, XIAP, NLN,
SDHC, PARVA, GGCX, GRIA4, OTUD7B, MPZL1, PIF1, JADE2, SPTBN2, CUX1, BLTP3A, YEATS2, RIOX2, RORA, CSNK1G1, APLNR, PI16, AFF4, GTPBP10, NPTX1, PRMT8, ENTPD1, CELSR2, TRAPPC10, MED20,
ITGA11, BTG2, XPR1, SLC43A2, ETV1, MEX3A, MAFG, OSBPL7, NCOA1, HAPSTR1, TET3, MECP2, RS1, TRIM2, SLC24A2, CREB1, STX1B, BCL11A, NFIA, CTIF, SLC39A9, RBFOX2, LIN28B, DCP2, PITPNM2,
SHROOM4, INKA2, RAP2B, DNAL1, MTPAP, SHANK2, GATC, BCL2L15, CHST6, PODXL, SYNGAP1
